Organism: Macaca mulatta
Source: Gene Ontology annotations
Aspect: biological process
Evidence codes: IBA biological aspect of ancestor; IEA electronic annotation

Genes annotated directly (2):
- C9orf72 (C9orf72-SMCR8 complex subunit): involved in, IBA; IEA
- SAMTOR (S-adenosylmethionine sensor upstream of mTORC1): involved in, IBA; IEA

Genes annotated directly: involved in, IEA (8):
CTNS, DGKQ, DYRK3, KICS2, RRAGC, SAR1B, SESN2, SMCR8

Further genes annotated to more specific terms (94):
AKT1S1, TBC1D7, WAC, SEC13, TSC2, LAMTOR3, VHL, STK11, OGT, PELI1, SESN3, SCARF2, SIRT1, YWHAZ, GPR137B, LAMTOR2, FNIP2, ATM, RNF167, CLEC16A, NPRL3, CASTOR1, USP4, SRMS, ATP6V1E1,
PSENEN, LARS1, FLCN, RPS6KB1, GPR155, PRKAA1, WDR59, ATP6AP1, EP300, A0A5F8ALB9, LAMTOR5, ATP6V1D, KPTN, NPRL2, A0A5F8AJF2, KLHL22, GPR137, NLK, RRAGD, SPAAR, ATXN3, RHEB, STAMBPL1, SYK, PRKAA2,
UBE2N, MAPK3, RBX1, A0A5F8A759, LAMTOR4, CASTOR2, RRAGA, OTUD5, RNF152, PIH1D1, CUL3, MIOS, GABARAP, CSNK1A1, ATP6V0D1, GPR137C, PRKACA, UBE3A, RHEBL1, TSC1, YWHAG, UBE2D1, SZT2, YWHAH, AKT1,
SAR1A, PRKACB, OTUD7B, RRAGB, DEPTOR, PRMT1, NPC1, USP7, ITFG2, SESN1, SRC, USP32, TBK1, MAT2A, SLC38A9, WDR24, PIP4P1, PIM1, STING1

GO term: regulation of TORC1 signaling
Any process that modulates the frequency, rate or extent of TORC1 signaling.
Identifier: GO:1903432
Synonyms: regulation of TORC1 signal transduction
Parent terms: is a regulation of TOR signaling
Regulates: regulates TORC1 signaling
Child terms with annotated genes: negative regulation of TORC1 signaling (47); positive regulation of TORC1 signaling (56)
